Organism: Homo sapiens
Source: Harmonizome dataset NURSA Protein Complexes
Set type: protein complex
Association: protein-protein complex associations by identification of protein in complex recovered using IP-MS
Measurement: protein complex by immuno-precipitation followed by mass spectrometry

Genes (261):
PRDX2, DYNC1H1, RANGAP1, BCKDHA, TPM4, SCAF8, RPL11, B3GLCT, HNRNPA1, ZC3HAV1, MPRIP, XRCC5, CNOT10, SP1, SRRM1, GTF3C1, LMO7, PCBP1, HNRNPU, MYH9, MYL12A, HSP90AB1, LDLR, RIF1, PARP1,
HSPB1, ALDOA, FLNB, CSTA, TMPO, RFC2, VIM, RBM25, HSP90B1, RPL8, CALML5, CLASP1, MTREX, TOP2A, EEF1A2, NDRG1, EIF4A1, ASH1L, AHNAK, CPA5, RPS8, CTTN, HDAC1, EIF4A3, RPS4Y1,
TTF2, ALPI, HSP90AA1, DDX5, HNRNPD, FIP1L1, ACTA1, HSPA5, SIAH1, PLEC, PARP6, EWSR1, MYO1C, DBN1, U2AF1, CDC42EP4, RPLP0, ANK2, CAPZA1, MYO6, DBT, POLR2E, PCBP2, NONO, CLTC,
NUMA1, ILF3, DCD, ARHGEF2, AFAP1, PPM1A, USO1, RPS27A, LIMA1, DLAT, HSPA6, AUTS2, RBMX, RBMXL1, ARPC1B, SF3B1, DACT1, MKI67, DLST, FBH1, SVIL, MVP, HNRNPAB, GTF3C2, CALD1,
NUDT21, RPL7A, TCOF1, SPTAN1, KPNB1, TMOD3, STAT3, RBM39, DHX9, SF3B2, UBE2Z, CEP170, CD244, TPM1, TUBB, AP2B1, RCN1, SAMD9, PDHA1, PDHX, XPO1, NOP56, ANXA2, MCCC1, RFC3,
RBM15, FNBP4, PPP1R12A, SLTM, FAM181B, PDK3, EIF4G1, H1-1, SMARCA5, ANLN, HCFC1, HSPA1B, HNRNPM, CAPZB, PDS5A, NUP155, RPL21, RPS4X, PPP1R12C, PNO1, CNOT12, HLTF, GTF2I, ZNF446, WDR5,
INF2, CKAP5, DDX21, SMARCC2, XRCC6, TRIM28, CDC5L, RPL10A, PTBP1, HNRNPK, COPZ1, PPIB, HSPA1L, ACTN4, LIMCH1, RAB11FIP5, PDCD6IP, CSE1L, CACNA1B, DIAPH3, FLNA, SPTBN1, S100A7, CNOT1, DPYD,
PUM1, CLASP2, NUP107, MOB1A, RPL7, TOP2B, MARS1, FEN1, ARFGAP3, RFC4, ACTB, ACTN3, NEFM, TPM2, SF3B3, RPL19, EXOSC6, TRIP13, ACTL6A, TUBA1B, ZSWIM8, CLTCL1, HSPA8, ACTBL2, EEF1A1,
MYL9, PHGDH, NUCLEOLIN, DNM2, H4C16, WRNIP1, HNRNPF, CHERP, DDX39A, MAGED2, NOLC1, GALNTL6, ACTR2, RRN3, GNAI3, PPP1CC, OGDHL, PTP4A1, TUBA3E, PKP3, MYH10, OGDH, HNRNPH2, PDHB, IQGAP1,
ZNF687, MATR3, ALYREF, PRPF3, SORBS2, HSPA9, EIF4A2, PBRM1, TPM3, RFC1, DOCK3, LMNA, RACGAP1, NUP153, DDB1, AKAP8, TARDBP, DLD, BASP1, DSP, HSPD1, DDX17, ZNF333, ZNF629, RBM14,
GCN1, HNRNPC, C4B, DDX52, ACTC1, NELFA, SPOUT1, SNRPB2, RPL13, KIF23, MRPL58

Gene list: BL2227 (FIGNL1)
